Organism: Homo sapiens
Source: Enrichr library DisGeNET
Set type: genes associated with a disease
Resource: https://www.disgenet.org

Genes (9):
OPRK1, HTR4, GCH1, TRPV4, PITX2, PENK, TRPV1, POMC, PROK2

Gene set: Visceral Pain
